Gene group: Qa-snares (QA-SNARE)
Species: Drosophila melanogaster
Database: FlyBase gene groups
Identifier: FBgg0000068
Parent terms: subgroup of Q-snares (Q-SNARE)

Members (8):
- Syx5 (Syntaxin 5)
- Syx7 (Syntaxin 7)
- Syx13 (Syntaxin 13)
- Syx1A (Syntaxin 1A)
- Syx16 (Syntaxin 16)
- Syx4 (Syntaxin 4)
- Syx18 (Syntaxin 18)
- Syx17 (Syntaxin 17)
